Organism: Homo sapiens
Source: Harmonizome dataset Pathway Commons Protein-Protein Interactions
Set type: interacting protein
Association: protein-protein associations from low-throughput or high-throughput protein-protein interaction data
Measurement: association by data aggregation

Genes (7):
OXSR1, NRF1, UBC, AGT, WNK1, DYSF, STK39

Gene list: SLC12A6
solute carrier family 12 (potassium/chloride transporter), member 6. This gene is a member of the K-Cl cotransporter (KCC) family. K-Cl cotransporters are integral membrane proteins that lower intracellular chloride concentrations below the electrochemical equilibrium potential. The proteins encoded by this gene are activated by cell swelling induced by hypotonic conditions. Alternate splicing results in multiple transcript variants encoding different isoforms. Mutations in this gene are associated with agenesis of the corpus callosum with peripheral neuropathy. [provided by RefSeq, Jul 2008] (NCBI Entrez Gene Database, 9990)
Link: http://www.ncbi.nlm.nih.gov/gene/9990
